Organism: Mus musculus
Source: Gene Ontology annotations
Aspect: molecular function
Evidence codes: IDA direct assay; IEA electronic annotation; ISO sequence orthology

Genes annotated directly (2):
- Slc43a2 (solute carrier family 43, member 2): enables, IDA PMID:25480797; IEA; ISO
- Slc16a10 (solute carrier family 16 (monocarboxylic acid transporters), member 10): enables, IDA PMID:16245314; ISO; IEA

GO term: L-phenylalanine transmembrane transporter activity
Enables the transfer of L-phenylalanine from one side of a membrane to the other. L-phenylalanine is 2-amino-3-phenylpropanoic acid.
Identifier: GO:0015192
Synonyms: L-phenylalanine permease activity
Parent terms: is a aromatic amino acid transmembrane transporter activity; is a L-amino acid transmembrane transporter activity
